Naltrexone hydrochloride
Homo sapiens, DSigDB

Evidence: approved drug, ChEMBL activity

Targets (1):
- OPRK1 (opioid receptor kappa 1): IC50 174.0 nM; IC50 500.0 nM
